ZNF207 (zinc finger protein 207) (part 1 of 2)
Homo sapiens, TFLink, small- and large-scale evidence

Targets (7233):
AAAS, AACS, AAMDC, AAMP, AANAT, AAR2, AARSD1, AASDH, AATF, ABCA1, ABCA3, ABCA5, ABCA7, ABCB10, ABCB4, ABCC10, ABCC12, ABCD1, ABCD2, ABCD3, ABCD4, ABCE1, ABCF3, ABHD1, ABHD10,
ABHD11, ABHD13, ABHD14A, ABHD14A-ACY1, ABHD14B, ABHD15, ABHD16A, ABHD17A, ABHD17B, ABHD2, ABHD3, ABHD4, ABHD5, ABHD6, ABI3, ABITRAM, ABL1, ABLIM2, ABR, ABRACL, ABRAXAS2, ABT1, ABTB1, ABTB2, ACAA1,
ACACA, ACAD10, ACAD8, ACAD9, ACADM, ACAP2, ACAT1, ACBD3, ACBD5, ACBD6, ACCS, ACIN1, ACO1, ACO2, ACOT11, ACOT13, ACOT7, ACOT8, ACOX1, ACOX3, ACP2, ACP5, ACP6, ACRBP, ACSF2,
ACTA2, ACTB, ACTG1, ACTL6A, ACTN1, ACTN3, ACTR1A, ACTR1B, ACTR2, ACTR3, ACTR3C, ACTR5, ACTR8, ACY1, ADA2, ADAM10, ADAM15, ADAM17, ADAM19, ADAM22, ADAM8, ADAMTS12, ADAMTS16, ADAMTS3, ADAMTS6,
ADAP2, ADAR, ADARB1, ADARB2, ADAT2, ADAT3, ADCK1, ADCK2, ADCY7, ADD1, ADD2, ADGRB1, ADGRE3, ADGRG1, ADGRL1, ADGRL2, ADGRV1, ADH5, ADHFE1, ADI1, ADK, ADNP, ADNP2, ADO, ADORA2A,
ADORA3, ADPGK, ADPRM, ADPRS, ADRA2A, ADRA2B, ADRM1, ADSL, ADSS1, AFF4, AFG1L, AFG2A, AFG2B, AFG3L2, AFP, AFTPH, AGAP3, AGBL3, AGBL5, AGFG1, AGK, AGL, AGMAT, AGO2, AGO3,
AGPAT1, AGPAT2, AGPAT3, AGPAT5, AGPS, AGTPBP1, AHCTF1, AHCYL2, AHI1, AHNAK, AHSA1, AHSA2P, AIF1, AIFM1, AJAP1, AJUBA, AK2, AK7, AK9, AKAP10, AKAP11, AKAP17A, AKAP3, AKAP8, AKAP9,
AKIRIN1, AKIRIN2, AKR1A1, AKR1B1, AKR1B15, AKR1D1, AKT1S1, AKT2, AKTIP, ALAD, ALAS1, ALDH16A1, ALDH3A2, ALDH4A1, ALDH6A1, ALDOA, ALDOC, ALG1, ALG11, ALG12, ALG14, ALG2, ALG3, ALG5, ALG6,
ALG8, ALG9, ALK, ALKBH1, ALKBH2, ALKBH3, ALKBH4, ALKBH5, ALKBH7, ALKBH8, ALMS1, ALOX5, ALOXE3, ALPK1, ALYREF, AMACR, AMD1, AMDHD1, AMER1, AMIGO2, AMIGO3, AMN1, AMOTL2, AMPD3, ANAPC1,
ANAPC10, ANAPC13, ANAPC15, ANAPC16, ANAPC2, ANAPC5, ANAPC7, ANG, ANGEL1, ANGEL2, ANGPTL1, ANGPTL6, ANKAR, ANKHD1-EIF4EBP3, ANKLE1, ANKLE2, ANKMY2, ANKRA2, ANKRD10, ANKRD12, ANKRD13A, ANKRD13B, ANKRD13C, ANKRD13D, ANKRD16,
ANKRD17, ANKRD2, ANKRD23, ANKRD24, ANKRD26, ANKRD31, ANKRD33B, ANKRD34A, ANKRD37, ANKRD39, ANKRD40, ANKRD46, ANKRD49, ANKRD52, ANKRD54, ANKS1A, ANKS3, ANKZF1, ANLN, ANO6, ANO8, ANP32A, ANP32B, ANP32E, ANTKMT,
ANTXR2, ANXA11, ANXA2R, ANXA4, ANXA5, ANXA6, AOPEP, AP1AR, AP1M2, AP1S2, AP2A1, AP2M1, AP2S1, AP3B1, AP3D1, AP3M2, AP3S1, AP3S2, AP4B1, AP4E1, AP4M1, AP4S1, AP5M1, AP5S1, AP5Z1,
APAF1, APBA3, APBB1IP, APBB2, APBB3, APC, APC2, APEH, APEX1, APEX2, API5, APLF, APLP1, APMAP, APOA2, APOBEC4, APOC2, APOLD1, APOM, APOO, APPL1, APPL2, APRT, APTX, AQP11,
AQR, ARAF, ARAP1, ARB2A, ARCN1, AREL1, ARF1, ARF4, ARF5, ARF6, ARFGAP1, ARFGAP2, ARFGEF1, ARFGEF2, ARFIP1, ARFIP2, ARFRP1, ARG2, ARHGAP1, ARHGAP10, ARHGAP12, ARHGAP21, ARHGAP22, ARHGAP26, ARHGAP30,
ARHGAP31, ARHGAP40, ARHGAP44, ARHGAP5, ARHGDIA, ARHGEF12, ARHGEF16, ARHGEF18, ARHGEF19, ARHGEF37, ARHGEF39, ARHGEF40, ARHGEF5, ARHGEF9, ARID1A, ARID2, ARID3A, ARID4A, ARID4B, ARIH1, ARIH2, ARK2N, ARL11, ARL14EP, ARL15,
ARL16, ARL2, ARL2-SNX15, ARL2BP, ARL3, ARL4D, ARL5A, ARL5B, ARL6, ARL6IP1, ARL6IP4, ARL6IP5, ARL6IP6, ARL8B, ARMC1, ARMC5, ARMC6, ARMC7, ARMC9, ARMCX6, ARMH3, ARMH4, ARPC1A, ARPC1B, ARPC2,
ARPC3, ARPC4, ARPC4-TTLL3, ARPC5L, ARPP19, ARRDC2, ARRDC3, ARSG, ARSK, ARV1, ASAH1, ASB1, ASB6, ASB7, ASCC1, ASCC2, ASCC3, ASCL1, ASF1B, ASH1L, ASIC1, ASIC2, ASL, ASMTL, ASPH,
ASPHD1, ASPSCR1, ASXL2, ATAD2, ATAD2B, ATAD3A, ATAD3B, ATAD5, ATE1, ATF1, ATF4, ATF6, ATF6B, ATF7, ATF7-NPFF, ATF7IP, ATG10, ATG101, ATG12, ATG14, ATG16L1, ATG16L2, ATG2A, ATG3, ATG4B,
ATG4C, ATG7, ATIC, ATL1, ATL2, ATL3, ATM, ATMIN, ATOSB, ATP10D, ATP11A, ATP11B, ATP13A1, ATP13A4, ATP1B3, ATP23, ATP2A2, ATP2A3, ATP2B1, ATP2C1, ATP5F1A, ATP5F1B, ATP5F1D, ATP5F1E, ATP5IF1,
ATP5ME, ATP5MF, ATP5MF-PTCD1, ATP5MG, ATP5MK, ATP5PF, ATP6AP1L, ATP6AP2, ATP6V0A2, ATP6V0B, ATP6V0C, ATP6V0D1, ATP6V0E1, ATP6V1A, ATP6V1B2, ATP6V1C1, ATP6V1D, ATP6V1E1, ATP6V1G1, ATP6V1G2, ATP6V1G2-DDX39B, ATP6V1H, ATP8A1, ATP8B3, ATP8B4,
ATP9B, ATPAF1, ATPAF2, ATPSCKMT, ATR, ATRAID, ATRIP, ATRN, ATXN10, ATXN1L, ATXN2, ATXN2L, ATXN7L3, ATXN7L3B, AUH, AUNIP, AUP1, AURKAIP1, AURKB, AVPI1, AVPR2, AXDND1, AXIN1, AZI2, AZIN1,
B2M, B3GALNT1, B3GALNT2, B3GALT4, B3GALT6, B3GLCT, B3GNT7, B3GNT9, B4GALT3, B4GALT5, B4GALT6, B4GALT7, B4GAT1, B9D1, B9D2, BABAM2, BAD, BAG4, BAG5, BAG6, BAIAP3, BANF1, BAP1, BAP18, BARD1,
BATF, BATF3, BAX, BAZ1A, BAZ1B, BAZ2A, BBC3, BBLN, BBOF1, BBS4, BBX, BCAP29, BCAP31, BCAR3, BCAS3, BCAT1, BCAT2, BCCIP, BCDIN3D, BCHE, BCKDHA, BCL11A, BCL2, BCL2A1, BCL2L1,
BCL2L13, BCL3, BCL6B, BCL7A, BCL9L, BCLAF1, BCO1, BCR, BDNF, BDP1, BECN1, BEND3, BEND6, BEST1, BET1, BET1L, BEX1, BFAR, BFSP1, BHLHE22, BHLHE23, BHLHE40, BICD1, BICD2, BICDL1,
BICRA, BICRAL, BIN3, BIRC2, BIRC3, BIRC5, BIVM, BIVM-ERCC5, BKGD, BLCAP, BLMH, BLNK, BLOC1S1, BLOC1S2, BLOC1S4, BLOC1S5, BLOC1S5-TXNDC5, BLOC1S6, BLTP2, BLTP3B, BLVRB, BMF, BMP2, BMPR1A, BMPR2,
BMS1, BNIP1, BNIP3L, BOD1, BOD1L1, BOLA1, BOLA3, BOP1, BORA, BORCS5, BORCS6, BORCS7, BORCS7-ASMT, BORCS8, BPGM, BPHL, BPTF, BRAP, BRCA1, BRCA2, BRD2, BRD3, BRD4, BRD8, BRD9,
BRF2, BRI3, BRI3BP, BRIX1, BRK1, BRMS1, BRMS1L, BROX, BRSK1, BSCL2, BSG, BST2, BTAF1, BTBD1, BTBD19, BTBD6, BTBD9, BTD, BTF3, BTF3L4, BTG1, BTK, BTRC, BUB1, BUD13,
BUD23, BUD31, BYSL, BZW2, C10orf143, C11orf24, C11orf68, C11orf71, C11orf86, C11orf98, C12orf42, C12orf43, C12orf57, C12orf60, C14orf119, C15orf40, C15orf61, C16orf46, C16orf54, C16orf86, C16orf95, C17orf107, C17orf75, C18orf21, C18orf54,
C19orf12, C19orf25, C19orf38, C19orf47, C19orf48P, C19orf73, C1GALT1C1, C1orf174, C1orf232, C1orf50, C1orf53, C1orf56, C1orf74, C1QTNF6, C1RL, C21orf58, C21orf91, C22orf23, C22orf39, C22orf46P, C2CD2, C2CD2L, C2CD4A, C2CD5, C2orf15,
C2orf42, C2orf68, C2orf69, C2orf81, C2orf92, C3orf18, C3orf38, C3orf86P, C4orf33, C4orf46, C5orf15, C5orf22, C5orf24, C5orf34, C5orf47, C5orf52, C6orf52, C6orf62, C7orf25, C7orf33, C8G, C8orf33, C8orf44, C8orf82, C8orf88,
C9orf40, C9orf72, C9orf85, CA11, CA13, CA14, CA5B, CAAP1, CAB39, CAB39L, CABIN1, CABLES2, CACNA1D, CACNA1F, CACNA1G, CACNB3, CACTIN, CACUL1, CACYBP, CADM2, CAGE1, CALB2, CALCB, CALCOCO1, CALCOCO2,
CALCRL, CALHM2, CALM1, CALM2, CALM3, CALR, CALU, CAMK1D, CAMK2D, CAMK2G, CAMK2N1, CAMK2N2, CAMKMT, CAMLG, CAMSAP1, CAMSAP2, CAMTA1, CAMTA2, CANX, CAP1, CAPG, CAPN1, CAPN10, CAPN15, CAPN7,
CAPNS1, CAPRIN1, CAPRIN2, CAPS2, CAPZA1, CAPZB, CARD19, CARD9, CARHSP1, CARINH, CARM1, CARMIL1, CARMIL2, CARMIL3, CARNMT1, CARNS1, CARS2, CASC3, CASD1, CASKIN2, CASP7, CASP8, CASP9, CASZ1, CAT,
CATIP, CATSPERD, CAVIN3, CBFA2T3, CBFB, CBL, CBLL1, CBLN3, CBR4, CBX1, CBX3, CBX5, CBX6, CBX7, CBY2, CC2D1A, CC2D1B, CCAR2, CCDC102A, CCDC102B, CCDC106, CCDC107, CCDC110, CCDC117, CCDC124,
CCDC125, CCDC126, CCDC127, CCDC13, CCDC134, CCDC137, CCDC138, CCDC142, CCDC15, CCDC150, CCDC157, CCDC163, CCDC167, CCDC171, CCDC174, CCDC18, CCDC22, CCDC25, CCDC28A, CCDC28A-AS1, CCDC3, CCDC30, CCDC32, CCDC33, CCDC38,
CCDC40, CCDC42, CCDC43, CCDC50, CCDC57, CCDC6, CCDC63, CCDC66, CCDC69, CCDC7, CCDC71, CCDC71L, CCDC77, CCDC78, CCDC82, CCDC83, CCDC85B, CCDC85C, CCDC86, CCDC87, CCDC88A, CCDC88B, CCDC88C, CCDC97, CCL22,
CCL27, CCL5, CCM2, CCN1, CCNA2, CCNB1, CCNB2, CCNC, CCND1, CCND2, CCND3, CCNDBP1, CCNE1, CCNE2, CCNF, CCNG2, CCNI, CCNI2, CCNJ, CCNL1, CCNL2, CCNT1, CCNYL1, CCP110, CCR1,
CCR8, CCS, CCT2, CCT4, CCT5, CCT7, CD151, CD164, CD164L2, CD19, CD1D, CD200, CD24, CD244, CD27, CD274, CD2BP2, CD320, CD40, CD48, CD53, CD55, CD58, CD6, CD63,
CD68, CD72, CD74, CD79A, CD79B, CD81, CD9, CD93, CDADC1, CDAN1, CDC123, CDC14B, CDC16, CDC25A, CDC26, CDC34, CDC37, CDC40, CDC42, CDC42EP4, CDC42SE1, CDC45, CDC50A, CDC73, CDCA2,
CDCA4, CDCA5, CDCA7L, CDCA8, CDH10, CDHR2, CDIN1, CDK11A, CDK13, CDK17, CDK18, CDK19, CDK2, CDK2AP1, CDK2AP2, CDK4, CDK5, CDK5RAP1, CDK5RAP2, CDK5RAP3, CDK7, CDK8, CDK9, CDKL3, CDKL4,
CDKN1B, CDKN1C, CDKN2A, CDKN2AIP, CDKN2C, CDKN2D, CDKN3, CDNF, CDON, CDS2, CDV3, CEACAM21, CEBPD, CEBPE, CEBPG, CEBPZ, CEBPZOS, CELF1, CELSR3, CENATAC, CENPA, CENPBD1P, CENPE, CENPF, CENPK,
CENPL, CENPO, CENPP, CENPS, CENPS-CORT, CENPU, CEP104, CEP120, CEP131, CEP135, CEP162, CEP170, CEP19, CEP250, CEP290, CEP295, CEP44, CEP55, CEP57, CEP57L1, CEP63, CEP70, CEP76, CEP83, CEP85,
CEP89, CEP95, CERS5, CERT1, CES2, CFAP126, CFAP184, CFAP20, CFAP206, CFAP210, CFAP251, CFAP298, CFAP298-TCP10L, CFAP418, CFAP43, CFAP52, CFAP53, CFAP54, CFAP57, CFAP58, CFAP61, CFAP69, CFAP77, CFAP96, CFAP97,
CFAP97D1, CFAP99, CFDP1, CFL2, CGGBP1, CHAC1, CHAF1A, CHAMP1, CHCHD10, CHCHD4, CHCHD5, CHCHD6, CHCT1, CHD1, CHD1L, CHD4, CHD6, CHD7, CHD8, CHD9, CHDH, CHEK1, CHEK2, CHERP, CHI3L2,
CHIT1, CHKA, CHKB-CPT1B, CHMP1A, CHMP1B, CHMP2A, CHMP2B, CHMP3, CHMP4A, CHMP4C, CHMP5, CHMP6, CHMP7, CHN1, CHP1, CHPF, CHPF2, CHRAC1, CHST10, CHST11, CHST12, CHST14, CHST7, CHSY1, CHTF18,
CHTOP, CHURC1-FNTB, CIAO1, CIAO2B, CIAO3, CIC, CILK1, CIMAP1C, CINP, CIP2A, CIPC, CIRBP, CIRSR, CISD1, CISD2, CISD3, CISH, CITED2, CKAP2, CKAP2L, CKLF, CKLF-CMTM1, CKS1B, CKS2, CLASP1,
CLASP2, CLASRP, CLCC1, CLCN2, CLCN3, CLCN6, CLCN7, CLDN1, CLDN16, CLDN23, CLDN4, CLDN6, CLEC16A, CLEC17A, CLHC1, CLIC1, CLIC4, CLIP1, CLK1, CLK2, CLK3, CLK4, CLN3, CLN6, CLNS1A,
CLOCK, CLPB, CLPP, CLPTM1L, CLPX, CLTA, CLTB, CLTC, CLUL1, CMBL, CMTM7, CMTR1, CNBD2, CNBP, CNDP2, CNGA4, CNIH1, CNN2, CNNM2, CNNM3, CNOT1, CNOT10, CNOT12, CNOT3, CNOT4,
CNOT6, CNOT6L, CNOT7, CNOT8, CNP, CNPPD1, CNPY1, CNPY2, CNPY3, CNPY4, CNST, CNTD1, CNTNAP1, CNTNAP2, CNTRL, CNTROB, COA1, COA3, COA4, COA5, COA6, COA7, COA8, COCH, COG2,
COG3, COG4, COG6, COG7, COG8, COIL, COL16A1, COL1A1, COL9A3, COMMD1, COMMD10, COMMD4, COMMD6, COMMD8, COMMD9, COMT, COMTD1, COP1, COPB1, COPE, COPG1, COPG2, COPS2, COPS3, COPS6,
COPS7A, COPS7B, COPS8, COPZ2, COQ10A, COQ10B, COQ4, COQ5, COQ6, COQ7, CORO1A, CORO1C, CORO2A, CORO7, COX14, COX15, COX16, COX18, COX20, COX5A, COX5B, COX7C, COX8A, COXFA4, COXFA4L3,
CP, CPAP, CPD, CPEB2, CPEB3, CPEB4, CPLANE1, CPLANE2, CPNE1, CPNE7, CPOX, CPS1, CPSF1, CPSF2, CPSF3, CPSF4, CPSF7, CPT2, CPTP, CRABP2, CRACD, CRADD, CRAT, CRBN, CREB1,
CREB3, CREB3L1, CREB3L3, CREB3L4, CREBBP, CREBL2, CREBZF, CREG1, CRELD1, CRELD2, CRIM1, CRIP1, CRIPAK, CRIPTO, CRK, CRKL, CRLF3, CRLS1, CROT, CRTC1, CRTC2, CRY1, CRYBG3, CRYL1, CRYZ,
CRYZL1, CSE1L, CSGALNACT2, CSK, CSKMT, CSNK1A1, CSNK1D, CSNK1E, CSNK1G2, CSNK1G3, CSNK2A1, CSNK2B, CSPP1, CSRNP2, CSTB, CSTF2, CSTF2T, CSTF3, CSTPP1, CTBP1, CTC1, CTCF, CTDNEP1, CTDP1, CTDSP1,
CTDSP2, CTDSPL2, CTH, CTIF, CTNNB1, CTNNBIP1, CTNNBL1, CTNND2, CTPS1, CTR9, CTSA, CTSC, CTSK, CTSO, CTSZ, CTTN, CTTNBP2NL, CTU1, CTU2, CUEDC1, CUEDC2, CUL1, CUL2, CUL4A, CUL5,
CUL7, CUL9, CUTA, CUX1, CUZD1, CWC15, CWC22, CWC25, CWC27, CWF19L1, CX3CR1, CXCR1, CXCR3, CXorf58, CYB561, CYB561A3, CYB561D1, CYB561D2, CYB5D2, CYB5R1, CYB5R4, CYB5R5, CYBA, CYBRD1, CYCS,
CYLD, CYP20A1, CYP46A1, CYP4V2, CYP7B1, CYREN, CYRIA, CYSRT1, CYSTM1, CYTH2, CYYR1, CZIB, DAAM1, DAB1, DACT3, DAGLB, DALRD3, DAND5, DAO, DAP, DAPP1, DARS2, DAXX, DAZAP1, DBF4,
DBF4B, DBNDD2, DBP, DBR1, DCAF1, DCAF11, DCAF13, DCAF17, DCAF4, DCAF5, DCAF6, DCAF8, DCAKD, DCBLD2, DCLK1, DCLRE1A, DCLRE1B, DCLRE1C, DCP1A, DCP1B, DCPH1, DCPS, DCTN1, DCTN4, DCTN5,
DCTPP1, DCUN1D2, DCUN1D3, DCUN1D4, DCUN1D5, DDA1, DDB1, DDC, DDHD2, DDI2, DDIT3, DDIT4, DDN, DDR1, DDR2, DDRGK1, DDX1, DDX10, DDX17, DDX18, DDX19A, DDX19B, DDX21, DDX24, DDX25,
DDX27, DDX28, DDX31, DDX39A, DDX39B, DDX3X, DDX41, DDX42, DDX46, DDX47, DDX49, DDX5, DDX50, DDX51, DDX52, DDX54, DDX55, DDX59, DDX6, DECR1, DECR2, DEDD, DEDD2, DEF6, DEGS1,
DEK, DELE1, DENND10, DENND2B, DENND2C, DENND2D, DENND4A, DENND4B, DENND5A, DENND6A, DENND6B, DEPDC1B, DEPDC4, DEPDC5, DERL1, DERL2, DESI1, DESI2, DET1, DEXI, DFFA, DFFB, DGAT1, DGAT2, DGCR2,
DGCR8, DGKA, DGKD, DGKE, DGKH, DGKQ, DGLUCY, DGUOK, DHCR24, DHCR7, DHDDS, DHFR, DHFR2, DHPS, DHRS12, DHRS13, DHRS3, DHTKD1, DHX15, DHX16, DHX29, DHX30, DHX35, DHX38, DHX40,
DHX58, DHX8, DIAPH1, DIAPH3, DICER1, DIDO1, DIMT1, DIO1, DIP2A, DIP2B, DIPK1A, DIS3L, DIS3L2, DKC1, DLC1, DLEU1, DLG2, DLGAP1, DLL1, DLL3, DLST, DLX2, DLX4, DMAC2L, DMAP1,
DMC1, DMD, DMGDH, DMKN, DMTF1, DMWD, DNA2, DNAAF1, DNAAF10, DNAAF11, DNAAF19, DNAAF5, DNAAF8, DNAH10, DNAH7, DNAI3, DNAI4, DNAI7, DNAJA1, DNAJA2, DNAJB1, DNAJB11, DNAJB2, DNAJB4, DNAJB5,
DNAJB9, DNAJC10, DNAJC11, DNAJC13, DNAJC14, DNAJC15, DNAJC16, DNAJC17, DNAJC19, DNAJC2, DNAJC21, DNAJC24, DNAJC25, DNAJC25-GNG10, DNAJC27, DNAJC28, DNAJC3, DNAJC30, DNAJC7, DNASE1, DNASE1L1, DNASE1L3, DNASE2, DNLZ, DNM1,
DNM1L, DNMBP, DNMT1, DNMT3A, DNMT3B, DNPH1, DNTTIP1, DNTTIP2, DOCK2, DOCK4, DOCK8, DOCK9, DOHH, DOK1, DOK4, DOLK, DONSON, DOP1A, DOP1B, DOT1L, DPF2, DPH1, DPH3, DPH5, DPH6,
DPH7, DPM1, DPM3, DPP3, DPP7, DPP8, DPP9, DPY19L1, DPY19L3, DPY19L4, DPY30, DPYSL2, DPYSL5, DR1, DRAM1, DRAM2, DRAP1, DRC10, DRC12, DRC3, DRC8, DRC9, DRG1, DRG2, DROSHA,
DSCAML1, DSCC1, DSE, DSN1, DST, DSTN, DSTYK, DTD1, DTL, DTNB, DTWD1, DTWD2, DTX3L, DTX4, DTYMK, DUS1L, DUS2, DUS3L, DUSP1, DUSP10, DUSP12, DUSP14, DUSP18, DUSP19, DUSP2,
DUSP22, DUSP23, DUSP4, DUSP5, DUSP6, DUSP7, DVL2, DXO, DYNC1I2, DYNC1LI1, DYNC1LI2, DYNC2I1, DYNC2I2, DYNC2LI1, DYNLL1, DYNLRB1, DYNLT1, DYNLT2, DYNLT2B, DYNLT3, DYNLT4, DYRK2, DYRK3, DZANK1, DZIP3,
E2F3, E2F4, E2F7, E4F1, EAF1, EAF2, EARS2, EBF1, EBI3, ECE1, ECE2, ECH1, ECHDC1, ECI2, ECT2, EDC4, EDEM3, EDIL3, EDN2, EDRF1, EEA1, EED, EEF1A1, EEF1AKMT2, EEF1AKMT4,
EEF1AKMT4-ECE2, EEF1B2, EEF1E1-BLOC1S5, EEF1G, EEF2, EEF2K, EEIG1, EFCAB11, EFCAB12, EFCAB14, EFCAB6, EFCAB7, EFEMP2, EFHB, EFHC1, EFHD1, EFHD2, EFNA4, EFR3A, EFTUD2, EGLN2, EGLN3, EGR1, EGR3, EGR4,
EHBP1, EHBP1L1, EHD1, EHD4, EHHADH, EHMT1, EHMT2, EI24, EID2, EID2B, EIF1, EIF1AD, EIF1B, EIF2A, EIF2AK1, EIF2AK3, EIF2AK4, EIF2B1, EIF2B3, EIF2B4, EIF2B5, EIF2D, EIF2S1, EIF2S2, EIF2S3,
EIF3A, EIF3B, EIF3D, EIF3E, EIF3F, EIF3G, EIF3H, EIF3J, EIF3K, EIF3L, EIF3M, EIF4A2, EIF4B, EIF4E2, EIF4E3, EIF4EBP1, EIF4EBP3, EIF4ENIF1, EIF4H, EIF5, EIF5B, EIF6, EIPR1, ELAC1, ELAC2,
ELAPOR1, ELAVL1, ELAVL3, ELF1, ELF2, ELF3, ELL, ELL3, ELMO2, ELMOD2, ELMOD3, ELOA, ELOA2, ELOB, ELOF1, ELOVL5, ELP1, ELP2, ELP5, ELP6, EMC1, EMC2, EMC4, EMC6, EMC7,
EMC8, EMC9, EME1, EME2, EMG1, EMID1, EML2, EML3, EML4, EML6, EMSY, EMX1, ENAH, ENDOD1, ENDOG, ENDOV, ENGASE, ENKD1, ENO1, ENO3, ENO4, ENOPH1, ENOX2, ENPP3, ENTPD4,
ENTPD7, ENTR1, ENTREP3, ENY2, EOGT, EOLA1, EOMES, EP300, EP400, EPB41, EPB41L2, EPB41L5, EPC1, EPC2, EPCAM, EPDR1, EPG5, EPHA6, EPHB6, EPM2A, EPN1, EPOP, EPRS1, EPS15, EPS15L1,
EPS8, EPS8L1, EPSTI1, ERAL1, ERAP1, ERBB2, ERBB4, ERBIN, ERCC1, ERCC3, ERCC4, ERCC6, ERCC6L2, ERCC8, EREG, ERF, ERGIC1, ERGIC3, ERH, ERI2, ERI3, ERLEC1, ERLIN2, ERMAP, ERMARD,
ERMP1, ERN1, ERO1A, ERO1B, ERP29, ERP44, ERRFI1, ERV3-1, ERVK3-1, ESAM, ESCO1, ESD, ESF1, ESPL1, ESPNL, ESR2, ESRRA, ESS2, ESYT1, ETAA1, ETF1, ETFB, ETFDH, ETHE1, ETNK1,
ETV1, ETV3, EWSR1, EXD1, EXD3, EXO1, EXO5, EXOC1, EXOC2, EXOC3, EXOC3L1, EXOC5, EXOC6B, EXOC7, EXOG, EXOSC1, EXOSC3, EXOSC4, EXOSC5, EXOSC6, EXOSC8, EXOSC9, EXTL1, EXTL2, EXTL3,
EYA3, EZH2, EZR, F8, FAAP100, FAAP24, FADD, FADS1, FADS2, FAF1, FAH, FAHD1, FAM110A, FAM114A2, FAM117A, FAM117B, FAM120A, FAM120B, FAM131A, FAM131B, FAM133B, FAM13A, FAM149B1, FAM156A, FAM161A,
FAM161B, FAM162A, FAM168A, FAM168B, FAM171A2, FAM174C, FAM187A, FAM193A, FAM204A, FAM20C, FAM216A, FAM218A, FAM219B, FAM221B, FAM222A, FAM222B, FAM227B, FAM228B, FAM229B, FAM234A, FAM24B, FAM3C, FAM47E, FAM50B, FAM53A,
FAM76B, FAM81A, FAM86C1P, FAM89B, FAM8A1, FAM91A1, FAN1, FANCA, FANCC, FANCE, FANCG, FANCI, FANCM, FANK1, FAR1, FARS2, FARSA, FARSB, FAS, FASN, FASTK, FASTKD2, FASTKD3, FASTKD4, FASTKD5,
FAT1, FAU, FBF1, FBH1, FBN3, FBRS, FBXL12, FBXL13, FBXL14, FBXL17, FBXL18, FBXL19, FBXL8, FBXL9P, FBXO10, FBXO11, FBXO15, FBXO16, FBXO17, FBXO21, FBXO22, FBXO28, FBXO3, FBXO30, FBXO31,
FBXO34, FBXO36, FBXO38, FBXO4, FBXO41, FBXO42, FBXO43, FBXO45, FBXO46, FBXO48, FBXO5, FBXO7, FBXO8, FBXW11, FBXW2, FBXW4, FBXW5, FBXW7, FBXW8, FBXW9, FCER2, FCF1, FCHO2, FCHSD2, FCMR,
FCRL6, FCRLA, FCSK, FDPS, FDX2, FECH, FEM1A, FEM1B, FEN1, FERMT2, FEZ1, FGD2, FGD4, FGD6, FGF11, FGF18, FGF2, FGFR2, FGGY, FHAD1, FHIP1A, FHIP1B, FHIT, FHOD1, FIBP,
FIG4, FILIP1, FIMP1, FIP1L1, FIS1, FITM2, FIZ1, FKBP10, FKBP14, FKBP15, FKBP1A, FKBP2, FKBP3, FKBP5, FKBP8, FLAD1, FLCN, FLII, FLOT1, FLOT2, FLT3LG, FLVCR1, FLYWCH1, FLYWCH2, FMC1,
FMNL2, FMO5, FNBP1, FNBP4, FNDC3A, FNDC3B, FNDC8, FNIP1, FNTB, FOLR3, FOS, FOSB, FOSL1, FOXA3, FOXH1, FOXJ1, FOXJ2, FOXK1, FOXK2, FOXM1, FOXN3, FOXO3, FOXO6, FOXP1, FOXP4,
FOXRED1, FOXRED2, FPGS, FRA10AC1, FRMD4A, FRMD8, FRS2, FRS3, FSAF1, FSCN1, FSIP2, FST, FTH1, FTL, FTO, FTSJ1, FUBP1, FUBP3, FUCA1, FUCA2, FUS, FUT4, FUT7, FUZ, FXN,
FXR2, FXYD1, FXYD2, FYN, FYTTD1, FZD2, FZD3, FZD5, FZD7, FZR1, G3BP1, G3BP2, G6PC3, G6PD, GAA, GAB1, GAB2, GABARAPL2, GABBR1, GABPB1, GABPB2, GABRA2, GABRA6, GABRB3, GADD45B,
GADD45G, GADD45GIP1, GAK, GALC, GALK2, GALNS, GALNT1, GALNT18, GALNT4, GALNT6, GALNT7, GALNTL6, GALR2, GALT, GAMT, GAN, GANC, GAP43, GAPDH, GAPVD1, GAR1, GAREM2, GARIN5A, GARNL3, GARRE1,
GAS2, GAS2L3, GATAD2A, GATAD2B, GATC, GATD1, GATM, GBA1, GBF1, GBGT1, GCA, GCAT, GCFC2, GCH1, GCLM, GCN1, GCNT2, GCSAM, GDAP1, GDAP2, GDE1, GDF15, GDF5, GDF9, GDI2,
GDNF, GDPD1, GDPD5, GDPGP1, GEM, GEMIN2, GEMIN5, GEMIN6, GEMIN7, GET1, GET4, GFER, GFI1, GFI1B, GFM1, GFM2, GFOD2, GFPT1, GFUS, GGA1, GGA3, GGCX, GGH, GGN, GGNBP2,
GGPS1, GHDC, GHITM, GHRHR, GID4, GID8, GIMAP8, GIN1, GINM1, GINS1, GIPC2, GIT2, GK, GK5, GLA, GLB1, GLB1L, GLCE, GLG1, GLI1, GLI2, GLI4, GLIPR1L1, GLIPR2, GLMN,
GLO1, GLRX, GLT1D1, GLT8D1, GLT8D2, GLUD1, GLUL, GLYR1, GM2A, GMCL1, GMDS, GMEB1, GMEB2, GMFB, GMIP, GMNN, GMPPB, GMPR, GMPR2, GMPS, GNA12, GNAI2, GNAI3, GNAL, GNAS,
GNAZ, GNB1L, GNB2, GNE, GNG12, GNG2, GNG5, GNGT2, GNL1, GNL2, GNL3, GNPAT, GNPTG, GNS, GOLGA3, GOLGA4, GOLGA5, GOLGA7, GOLGB1, GOLIM4, GOLPH3, GOPC, GORAB, GORASP2, GOSR1,
GOSR2, GOT2, GPAM, GPATCH1, GPATCH11, GPATCH2, GPATCH3, GPATCH4, GPATCH8, GPBP1, GPBP1L1, GPI, GPLD1, GPN2, GPN3, GPNMB, GPR107, GPR108, GPR132, GPR137, GPR137C, GPR146, GPR150, GPR155, GPR158,
GPR15LG, GPR171, GPR176, GPR180, GPR3, GPR63, GPR88, GPS1, GPS2, GPSM3, GPX1, GPX4, GPX8, GRAMD1A, GRAMD2A, GRAMD2B, GRIA4, GRK1, GRK5, GRK6, GRM8, GRPEL1, GRPEL2, GSAP, GSE1,
GSK3A, GSK3B, GSKIP, GSPT1, GSR, GSTA4, GSTCD, GSTM2, GSTM4, GSTO2, GSTP1, GSTZ1, GTF2A1, GTF2E1, GTF2F2, GTF2H1, GTF2H3, GTF2H4, GTF2I, GTF3A, GTF3C2, GTF3C3, GTF3C4, GTF3C6, GTPBP1,
GTPBP2, GTPBP3, GTPBP4, GTPBP6, GTPBP8, GTSE1, GUCD1, GUCY1B1, GUF1, GUK1, GUSB, GVQW3, GXYLT1, GYG1, GYS1, GZF1, H1-10, H1-2, H1-3, H1-4, H1-5, H2AC11, H2AC12, H2AC14, H2AC20,
H2AC21, H2AC4, H2AC6, H2AJ, H2AX, H2AZ2, H2BC11, H2BC12, H2BC13, H2BC14, H2BC17, H2BC18, H2BC21, H2BC4, H2BC5, H2BC9, H3-3A, H3C1, H4C1, HAAO, HACD2, HACD3, HACE1, HACL1, HACL2,
HADH, HADHA, HAGH, HAGHL, HAPSTR1, HARBI1, HARS2, HAS3, HASPIN, HAT1, HAUS2, HAUS3, HAUS4, HAUS8, HAVCR2, HAX1, HBP1, HCFC1, HCFC1R1, HCFC2, HCLS1, HCST, HDAC1, HDAC11, HDAC2,
HDAC3, HDAC4, HDAC5, HDAC8, HDAC9, HDDC2, HDDC3, HDGF, HDGFL3, HDLBP, HEATR1, HEATR5A, HEATR5B, HEBP2, HECTD1, HECTD3, HECTD4, HELQ, HEMK1, HEMK2, HENMT1, HERC1, HERC3, HERC5, HERC6,
HERPUD1, HES1, HES4, HESX1, HEXA, HEXB, HEXIM1, HEXIM2, HGH1, HGSNAT, HHAT, HIBADH, HIC1, HIF1A, HIF1AN, HIGD2A, HIGD2B, HIKESHI, HILPDA, HINFP, HINT3, HIP1, HIPK1, HIPK2, HIRA,
HIRIP3, HIVEP1, HJV, HLA-DMA, HLA-DMB, HLA-DRA, HLCS, HM13, HMBOX1, HMBS, HMG20A, HMGA1, HMGA2, HMGB1, HMGB2, HMGCS1, HMGN1, HMGN2, HMGN4, HMGXB4, HMMR, HNF1B, HNF4G, HNRNPA0, HNRNPA1,
HNRNPA2B1, HNRNPAB, HNRNPC, HNRNPD, HNRNPDL, HNRNPF, HNRNPH2, HNRNPH3, HNRNPK, HNRNPLL, HNRNPR, HNRNPU, HNRNPUL1, HNRNPUL2, HNRNPUL2-BSCL2, HOMER1, HOMEZ, HOOK3, HOXC6, HP1BP3, HPDL, HPN, HPS1, HPS3, HPS4,
HPS5, HPS6, HRAS, HROB, HS1BP3, HS2ST1, HS3ST5, HS6ST2, HSBP1L1, HSCB, HSD11B1L, HSD17B6, HSD3B7, HSDL2, HSF2, HSF2BP, HSF4, HSP90AB1, HSP90B1, HSPA14, HSPA1A, HSPA1B, HSPA8, HSPA9, HSPB1,
HSPB6, HSPBAP1, HSPE1, HSPE1-MOB4, HSPH1, HTD2, HTR5A, HTRA2, HTT, HUWE1, HYAL2, HYAL3, HYCC2, HYI, HYKK, HYLS1, HYOU1, IARS1, IBA57, IBTK, ICAM1, ICAM3, ICAM4, ICAM5, ICE2,
ID1, ID3, IDE, IDH1, IDH2, IDH3B, IDI1, IDNK, IDUA, IER2, IER3, IER5, IFI16, IFI27L1, IFI30, IFI6, IFIH1, IFIT1, IFIT3, IFIT5, IFNAR1, IFNAR2, IFNGR1, IFRD1, IFT122,
IFT20, IFT38, IFT52, IFT56, IFT57, IFT70B, IFT74, IGBP1, IGDCC3, IGDCC4, IGF1, IGF2BP1, IGF2BP3, IGFBP7, IGFLR1, IGHM, IGHMBP2, IGLV4-69, IGLV6-57, IGLV9-49, IGSF22, IGSF3, IGSF9B, IKBIP, IKBKE,
IKZF2, IKZF3, IKZF4, IL10RA, IL10RB, IL12B, IL12RB1, IL13, IL15, IL15RA, IL17RA, IL17RB, IL18R1, IL21R, IL23A, IL2RA, IL4, IL40, IL4I1, IL5, IL5RA, IL6ST, ILF2, ILF3, ILK,
ILKAP, IMMT, IMP4, IMPA1, IMPACT, IMPDH1, IMPDH2, INAFM1, INCA1, ING1, ING2, ING3, ING4, ING5, INHA, INKA1, INKA2, INO80, INO80B, INO80B-WBP1, INO80C, INO80D, INO80E, INPP5A, INPP5B,
INPP5F, INPP5K, INPPL1, INSIG1, INSIG2, INSR, INSRR, INTS1, INTS10, INTS11, INTS14, INTS15, INTS2, INTS4, INTS5, INTS6, INTS9, INVS, IP6K1, IPMK, IPO11, IPO13, IPO4, IPO7, IPO8,
IPO9, IPPK, IQANK1, IQCE, IQCH, IQGAP2, IQGAP3, IQSEC1, IQSEC3, IRAK1, IRAK1BP1, IRAK3, IRAK4, IRF1, IRF2, IRF2BP1, IRF2BP2, IRF2BPL, IRF4, IRF6, IRF7, IRF9, IRGQ, ISCA1, ISCA2,
ISCU, ISG15, ISG20L2, ISLR2, IST1, ISY1, ITFG1, ITFG2, ITGA4, ITGA6, ITGA7, ITGAL, ITGAV, ITGB1, ITGB1BP1, ITGB2, ITGB3BP, ITGB4, ITGB7, ITGB8, ITK, ITPK1, ITPKC, ITPRID1, ITPRIP,
ITPRIPL1, ITSN1, ITSN2, IVNS1ABP, IWS1, IZUMO2, IZUMO4, JADE1, JADE2, JAG1, JAK3, JARID2, JDP2, JKAMP, JMJD1C, JMJD4, JMJD6, JMJD7, JMJD8, JMY, JOSD1, JPT1, JRKL, JSRP1, JTB,
JUN, JUNB, JUND, JUP, KANK1, KANK3, KANSL1, KANSL2, KANSL3, KANTR, KAT14, KAT5, KAT6A, KAT6B, KAT7, KATNAL1, KATNB1, KAZALD1, KBTBD2, KBTBD3, KBTBD4, KBTBD6, KBTBD7, KCMF1, KCNAB1,
KCNAB3, KCNC3, KCNH1, KCNH3, KCNH4, KCNJ4, KCNMB4, KCNN1, KCNN2, KCNN3, KCNQ2, KCNQ5, KCNS3, KCNT2, KCTD10, KCTD11, KCTD14, KCTD16, KCTD18, KCTD20, KCTD21, KCTD5, KCTD7, KCTD9, KDELR2,
KDELR3, KDM1A, KDM2A, KDM2B, KDM3A, KDM4A, KDM4B, KDM4C, KDM4D, KDM5A, KDM5B, KDM5C, KDM7A, KDSR, KEAP1, KHDC4, KHDRBS1, KHK, KIAA0232, KIAA0319L, KIAA0513, KIAA0586, KIAA0753, KIAA0825, KIAA1143,
KIAA1191, KIAA1328, KIAA1614, KIAA1958, KICS2, KIF11, KIF15, KIF1A, KIF1B, KIF1C, KIF20A, KIF20B, KIF22, KIF2A, KIF2C, KIF3A, KIF3B, KIF5B, KIFBP, KIFC1, KLC2, KLF10, KLF13, KLF16, KLF3,
KLF6, KLF7, KLHDC1, KLHDC10, KLHDC2, KLHDC4, KLHDC7A, KLHDC8B, KLHDC9, KLHL11, KLHL12, KLHL18, KLHL20, KLHL23, KLHL27, KLHL28, KLHL3, KLHL32, KLHL36, KLHL42, KLHL7, KLHL9, KLKB1, KLRG1, KMT2A,
KMT2B, KMT2D, KMT2E, KMT5B, KMT5C, KNL1, KNOP1, KNSTRN, KNTC1, KPNA1, KPNA3, KPNA5, KPNA6, KPNB1, KPTN, KRABD2, KRABD5, KREMEN1, KREMEN2, KRI1, KRR1, KRTAP5-5, KRTCAP2, KRTDAP, KTI12,
L1TD1, L2HGDH, L3HYPDH, LACTB, LAGE3, LAMA1, LAMA2, LAMB1, LAMC1, LAMC3, LAMP1, LAMTOR1, LAMTOR2, LAMTOR3, LAMTOR4, LAMTOR5, LAPTM4A, LARGE1, LARP1B, LARP7, LARS1, LARS2, LAS1L, LASP1, LATS1,
LATS2, LAX1, LBH, LBHD1, LBR, LBX2, LCA5, LCA5L, LCLAT1, LCMT2, LCORL, LCTL, LDAH, LDB1, LDHA, LDHB, LDLR, LDLRAD3, LDLRAD4, LEFTY1, LEMD2, LEMD3, LENG1, LENG8, LEO1,
LEPROTL1, LETM1, LETM2, LETMD1, LHB, LHPP, LIAS, LIG3, LIG4, LILRB1, LIMA1, LIMCH1, LIMD1, LIMD2, LIMK2, LIMS1, LIN28A, LIN28B, LIN52, LIN54, LIN7C, LINC03040, LINC03042, LIPA, LIPT1,
LIPT2, LITAFD, LLPH, LMAN2, LMBR1, LMBRD2, LMCD1, LMNA, LMNB1, LMO2, LMO4, LMO7, LMTK2, LNP1, LNPEP, LNX1, LNX2, LOC102723971, LONP1, LONP2, LONRF1, LOXHD1, LOXL3, LPAR1, LPAR2,
LPAR5, LPCAT1, LPCAT3, LPCAT4, LPIN1, LPIN3, LPXN, LRATD2, LRBA, LRCH3, LRCH4, LRFN4, LRG1, LRIF1, LRIG1, LRIG2, LRIG3, LRP10, LRP12, LRP2BP, LRP3, LRP6, LRPPRC, LRR1, LRRC14,
LRRC2, LRRC23, LRRC24, LRRC27, LRRC36, LRRC37A3, LRRC3C, LRRC40, LRRC41, LRRC42, LRRC45, LRRC46, LRRC47, LRRC56, LRRC57, LRRC58, LRRC59, LRRC8A, LRRC8B, LRRC8D, LRRK1, LRRTM3, LRSAM1, LRWD1, LSG1,
LSM1, LSM10, LSM11, LSM12, LSM14A, LSM14B, LSM3, LSM4, LSM5, LSM6, LSM7, LSM8, LSP1, LSR, LST1, LTA, LTAP1, LTB4R, LTBR, LTN1, LTO1, LUC7L, LUC7L2, LUC7L3, LXN,
LY6E, LY75, LY86, LY9, LY96, LYAR, LYL1, LYN, LYPLA1, LYPLA2, LYPLAL1, LYRM2, LYRM4, LYSET, LYSMD1, LYSMD4, LYST, LZIC, LZTFL1, LZTR1, LZTS2, LZTS3, M6PR, MAB21L3, MACC1,
MACO1, MACROD1, MACROH2A1, MAD1L1, MAD2L1, MAD2L1BP, MAD2L2, MADCAM1, MADD, MAEA, MAF1, MAFA, MAFB, MAFG, MAGT1, MAK, MALT1, MAMDC4, MAML1, MAML2, MAML3, MAMSTR, MAN1A1, MAN1A2, MAN1B1,
MAN1C1, MAN2A1, MAN2A2, MAN2B1, MAN2C1, MANBAL, MANEA, MAP1LC3B, MAP1S, MAP2K1, MAP2K3, MAP2K5, MAP2K6, MAP2K7, MAP3K1, MAP3K10, MAP3K12, MAP3K13, MAP3K14, MAP3K2, MAP3K3, MAP3K4, MAP3K5, MAP3K7, MAP3K8,
MAP4, MAP4K5, MAPDA, MAPK1, MAPK11, MAPK1IP1L, MAPK3, MAPK7, MAPK8IP3, MAPK9, MAPKAP1, MAPKAPK3, MAPKAPK5, MAPKBP1, MAPT, MARCHF10, MARCHF3, MARCHF4, MARCHF5, MARCHF6, MARCHF8, MARCKSL1, MARF1, MARK3, MARK4,
MARVELD2, MARVELD3, MASP2, MASTL, MAT2A, MAT2B, MATCAP1, MATR3, MAU2, MAVS, MAZ, MB21D2, MBD1, MBD2, MBD3, MBD5, MBD6, MBOAT1, MBOAT2, MBOAT7, MBTD1, MBTPS1, MBTPS2, MC1R, MC5R,
MCAM, MCAT, MCC, MCCC2, MCEE, MCF2L, MCF2L2, MCFD2, MCL1, MCM10, MCM2, MCM3, MCM3AP, MCM4, MCM5, MCM7, MCM8, MCM9, MCMBP, MCOLN1, MCOLN2, MCPH1, MCRIP1, MCRIP2, MCRS1,
MCTP2, MCUB, MDC1, MDH1, MDH1B, MDM2, MDM4, MDP1, ME1, ME2, MEAF6, MECR, MED11, MED13, MED14, MED15, MED16, MED18, MED20, MED21, MED22, MED23, MED25, MED29, MED4,
MED8, MEF2B, MEF2D, MEGF9, MEI1, MEIS2, MELK, MELTF, MEMO1, MEOX1, MEPCE, MESP1, MEST, METAP1, METTL13, METTL14, METTL16, METTL18, METTL21A, METTL22, METTL23, METTL25, METTL26, METTL3, METTL4,
METTL5, METTL6, METTL8, MFAP1, MFAP2, MFAP3, MFAP4, MFF, MFGE8, MFHAS1, MFNG, MFSD1, MFSD11, MGAT2, MGAT4A, MGAT4B, MGAT5, MGLL, MGME1, MGRN1, MGST1, MGST2, MGST3, MIA2, MIB1,
MICOS13, MICU1, MICU2, MICU3, MIDN, MIEF2, MIEN1, MIER1, MIF, MIF4GD, MIGA2, MIIP, MINDY1, MINDY2, MINDY3, MINK1, MINPP1, MIOS, MIPEP, MIS18A, MIS18BP1, MISFA, MISP3, MITD1, MIX23,
MKI67, MKKS, MKLN1, MKNK1, MKNK2, MKRN1, MKRN2, MKS1, MLEC, MLH3, MLLT10, MLLT11, MLLT3, MLLT6, MLST8, MLXIP, MMAB, MMACHC, MMADHC, MMP11, MMP15, MMP16, MMP23B, MMRN2, MMS19,
MNAT1, MNMIP1, MNT, MNX1, MOB3A, MOB3B, MOB3C, MOB4, MOCS3, MOGS, MON1A, MON2, MORC2, MORC3, MORF4L1, MORN1, MORN3, MORN5, MOSPD3, MPC1, MPC2, MPDU1, MPHOSPH10, MPLKIP, MPND,
MPV17, MPZL3, MR1, MRE11, MREG, MRFAP1L1, MRGBP, MRM1, MRM2, MRM3, MROH1, MRPL1, MRPL10, MRPL11, MRPL12, MRPL13, MRPL16, MRPL17, MRPL18, MRPL19, MRPL20, MRPL21, MRPL24, MRPL27, MRPL28,
MRPL3, MRPL30, MRPL32, MRPL33, MRPL34, MRPL35, MRPL36, MRPL39, MRPL4, MRPL40, MRPL43, MRPL44, MRPL46, MRPL47, MRPL48, MRPL49, MRPL50, MRPL51, MRPL52, MRPL53, MRPL54, MRPL58, MRPL9, MRPS10, MRPS11,
MRPS12, MRPS14, MRPS15, MRPS16, MRPS18B, MRPS18C, MRPS2, MRPS23, MRPS24, MRPS26, MRPS27, MRPS28, MRPS30, MRPS31, MRPS33, MRPS34, MRPS35, MRPS5, MRPS7, MRRF, MRTFA, MRTFB, MRTO4, MS4A1, MS4A14,
MS4A7, MSANTD2, MSANTD3, MSH5, MSI1, MSI2, MSLNL, MSMO1, MSMP, MST1R, MSTO1, MT-ND4, MT-ND4L, MT2A, MTBP, MTCH1, MTCL2, MTERF1, MTERF2, MTERF3, MTERF4, MTF2, MTFP1, MTFR1L, MTFR2,
MTG1, MTG2, MTHFD1L, MTHFD2, MTHFD2L, MTHFS, MTIF2, MTIF3, MTMR10, MTMR14, MTMR2, MTMR4, MTMR9, MTNAP1, MTOR, MTPAP, MTR, MTRES1, MTREX, MTRF1, MTRFR, MTTP, MTX1, MTX2, MTX3,
MUC1, MUC20, MUC3A, MUL1, MUS81, MUSK, MUTYH, MVB12A, MVD, MVK, MX2, MXD4, MYBBP1A, MYBL1, MYBPC2, MYC, MYCBP2, MYCL, MYD88, MYEF2, MYG1, MYH10, MYH9, MYL12A, MYL12B
